Organism: Homo sapiens
Source: Probes & Drugs

Targets (4):
- RORC (RAR related orphan receptor C): biochemical pActivity 4.45
- PHKA2 (phosphorylase kinase regulatory subunit alpha 2): biochemical pActivity 5.05
- FFP: biochemical pActivity 4.75
- ALDH1A1 (aldehyde dehydrogenase 1 family member A1): biochemical pActivity 4.6

Compound: PD227028
